transition metal ion binding (GO:0046914)
Drosophila melanogaster, FlyEnrichr library GO Molecular Function 2018

Set type: genes annotated to a Gene Ontology molecular function

Genes (139):
- Hpf1 (Histone PARylation factor 1)
- CG5849 (uncharacterized protein)
- RNF220 (ring finger protein 220)
- snama (something that sticks like glue)
- CG8773 (uncharacterized protein)
- strat (stratum)
- CG5235 (uncharacterized protein)
- d4 (d4)
- CG17019 (uncharacterized protein)
- CG8349 (uncharacterized protein)
- Rpn1 (Regulatory particle non-ATPase 1)
- CG14435 (uncharacterized protein)
- lmgA (lemming A)
- SP1029 (SP1029)
- CG11134 (uncharacterized protein)
- Vps29 (Vacuolar protein sorting 29)
- dgrn (degringolade)
- CG9743 (uncharacterized protein)
- Rpn2 (Regulatory particle non-ATPase 2)
- dnr1 (defense repressor 1)
- RpS29 (Ribosomal protein S29)
- CG3281 (uncharacterized protein)
- CG4080 (uncharacterized protein)
- LUBEL (Linear Ubiquitin E3 ligase)
- Psc (Posterior sex combs)
- Psa (Puromycin sensitive aminopeptidase)
- gzl (godzilla E3 ubiquitin protein ligase)
- CG6168 (uncharacterized protein)
- CG14757 (uncharacterized protein)
- CG11247 (uncharacterized protein)
- CG4496 (uncharacterized protein)
- Fen1 (Flap endonuclease 1)
- gol (goliath)
- Vps11 (Vacuolar protein sorting 11)
- CG2681 (uncharacterized protein)
- CG1909 (uncharacterized protein)
- Acer (Angiotensin-converting enzyme-related)
- CG6923 (uncharacterized protein)
- CG42496 (uncharacterized protein)
- CG1317 (uncharacterized protein)
- CG17328 (uncharacterized protein)
- CG17717 (uncharacterized protein)
- CG9855 (uncharacterized protein)
- Vps8 (Vacuolar protein sorting 8)
- CG15531 (uncharacterized protein)
- CG17329 (uncharacterized protein)
- CG32847 (uncharacterized protein)
- Tet (Ten-Eleven Translocation (TET) family protein)
- sordd1 (suppression of retinal degeneration disease 1 upon overexpression 1)
- Diap1 (Death-associated inhibitor of apoptosis 1)
- CG33144 (uncharacterized protein)
- tn (thin)
- Sce (Sex combs extra)
- CG7653 (uncharacterized protein)
- Diap2 (Death-associated inhibitor of apoptosis 2)
- Sodq (Sodesque)
- mib1 (mind bomb 1)
- CG14655 (uncharacterized protein)
- CG12362 (uncharacterized protein)
- CG31807 (uncharacterized protein)
- Pu (Punch)
- Rnf11 (Ring finger protein 11)
- CG2926 (uncharacterized protein)
- superdeath (Suppressor of ER stress-induced death)
- Roc1a (Regulator of cullins 1a)
- CG42335 (uncharacterized protein)
- Hph (HIF prolyl hydroxylase)
- glob1 (globin 1)
- unk (unkempt)
- Zaf1 (ZAD and Architectural Function 1)
- dx (deltex)
- CG11360 (uncharacterized protein)
- CG5382 (uncharacterized protein)
- CG13344 (uncharacterized protein)
- Ccs (Copper chaperone for superoxide dismutase)
- sina (seven in absentia)
- Topors (Topoisomerase I-interacting protein)
- sip3 (septin interacting protein 3)
- Desat2 (Desaturase 2)
- Cox11 (Cytochrome c oxidase copper chaperone COX11)
- stl (stall)
- neur (neuralized)
- fab1 (fab1 kinase)
- CG34289 (uncharacterized protein)
- Fer3HCH (Ferritin 3 heavy chain homologue)
- nkd (naked cuticle)
- CG7694 (uncharacterized protein)
- kipf (kipferl)
- CG32500 (uncharacterized protein)
- Fad2 (Fad2)
- CG34375 (uncharacterized protein)
- CG10543 (uncharacterized protein)
- CG8353 (uncharacterized protein)
- Scm (Sex comb on midleg)
- arg (arginase)
- CG30431 (uncharacterized protein)
- CG8774 (uncharacterized protein)
- CG31441 (uncharacterized protein)
- CG2991 (uncharacterized protein)
- elfless (elfless)
- CG31198 (uncharacterized protein)
- stc (shuttle craft)
- Roc1b (Regulator of cullins 1b)
- Mul1 (Mitochondrial E3 ubiquitin protein ligase 1)
- Hakai (hakai)
- POSH (Plenty of SH3s)
- Nse1 (Non-SMC element 1)
- Mrgn1 (Mahogunin ring finger 1)
- Mi-2 (Mi-2)
- Rpn3 (Regulatory particle non-ATPase 3)
- Veneno (veneno)
- CG9747 (uncharacterized protein)
- Desat1 (Desaturase 1)
- CG8630 (uncharacterized protein)
- CG5334 (uncharacterized protein)
- Rpn10 (Regulatory particle non-ATPase 10)
- Pex10 (Peroxin 10)
- narya (narya)
- CG11951 (uncharacterized protein)
- CG14983 (uncharacterized protein)
- CG13442 (uncharacterized protein)
- CG12477 (uncharacterized protein)
- CG10761 (uncharacterized protein)
- CG8419 (uncharacterized protein)
- Trim9 (Tripartite motif containing 9)
- Sec23 (Secretory 23)
- QC (Glutaminyl cyclase)
- mib2 (mind bomb 2)
- Zfrp8 (Zinc finger protein RP-8)
- CG17260 (uncharacterized protein)
- mei-P26 (meiotic P26)
- CG5245 (uncharacterized protein)
- isoQC (iso Glutaminyl cyclase)
- Pbgs (Porphobilinogen synthase)
- Bre1 (Bre1)
- Rnf146 (Ring finger protein 146)
- CG5347 (uncharacterized protein)
- Rbpn-5 (Rabaptin-5)
- CG11590 (uncharacterized protein)
